Organism: Candida albicans SC5314
Source: Gene Ontology annotations
Aspect: biological process
Evidence codes: IEA electronic annotation

Genes annotated directly (1):
- CAALFM_C200870WA (uncharacterized protein): acts upstream of or within, IEA

GO term: lysosome organization
A process that is carried out at the cellular level which results in the assembly, arrangement of constituent parts, or disassembly of a lysosome. A lysosome is a cytoplasmic, membrane-bounded organelle that is found in most animal cells and that contains a variety of hydrolases.
Identifier: GO:0007040
Synonyms: lysosome organisation
Parent terms: is a lytic vacuole organization
